Gene list: gdf3
Species: Homo sapiens
Database: Harmonizome dataset GeneRIF Biological Term Annotations
Description: growth differentiation factor 3. The protein encoded by this gene is a member of the bone morphogenetic protein (BMP) family and the TGF-beta superfamily. This group of proteins is characterized by a polybasic proteolytic processing site which is cleaved to produce a mature protein containing seven conserved cysteine residues. The members of this family are regulators of cell growth and differentiation in both embryonic and adult tissues. [provided by RefSeq, Jul 2008] (NCBI Entrez Gene Database, 9573)
Set type: biological term
Association: gene-biological term associations from literature-supported statements describing functions of genes
Measurement: association by literature curation

Genes (5):
ACVR1C, FOXP1, GDF3, MIR483, NANOG
